Organism: Homo sapiens
Source: Probes & Drugs

Targets (4):
- ADRA1A (adrenoceptor alpha 1A): biochemical pActivity 7.85
- ADRA1B (adrenoceptor alpha 1B): biochemical pActivity 6.92
- ADRA1D (adrenoceptor alpha 1D): biochemical pActivity 8.2
- DRD2 (dopamine receptor D2): biochemical pActivity 7.8

Compound: PD092582
